# tricarboxylic acid metabolic process

Organism: Mus musculus
Source: miEAA, miRPathDB GO Biological process mature

microRNAs (1):
mmu-miR-653-5p
